Set: PMC7763974 F4
Species: Homo sapiens
Database: Enrichr library PFOCR Pathways 2023
Study: PMC7763974
Set type: genes read from a pathway figure of a published paper
Resource: https://pfocr.wikipathways.org/

Genes (10):
- BAX (BCL2 associated X, apoptosis regulator)
- BCL2 (BCL2 apoptosis regulator)
- BID (BH3 interacting domain death agonist)
- FADD (Fas associated via death domain)
- FAS (Fas cell surface death receptor)
- MCL1 (MCL1 apoptosis regulator, BCL2 family member)
- MKKS (MKKS centrosomal shuttling protein)
- TRADD (TNFRSF1A associated via death domain)
- TRAF2 (TNF receptor associated factor 2)
- TRAF6 (TNF receptor associated factor 6)
